Phenotype: Alopecia totalis
Species: Homo sapiens
Database: Human Phenotype Ontology gene annotations
Description: Loss of all scalp hair.
Identifier: HP:0007418
Parent terms: is a Alopecia
Child terms with annotated genes: Congenital alopecia totalis (3)

Genes with this phenotype in their diseases (13):
- ALX4 (ALX homeobox 4): frontonasal dysplasia with alopecia and genital anomaly (OMIM:613451, 2/2)
- ANAPC1 (anaphase promoting complex subunit 1): Rothmund-Thomson syndrome type 1 (ORPHA:221008, occasional)
- DSP (desmoplakin): lethal acantholytic epidermolysis bullosa (OMIM:609638, 1/1)
- GJB6 (gap junction protein beta 6): Clouston syndrome (OMIM:129500)
- LMNA (lamin A/C): Hutchinson-Gilford progeria syndrome (ORPHA:740, frequent)
- LSS (lanosterol synthase): Autosomal recessive palmoplantar keratoderma and congenital alopecia (ORPHA:1366, very frequent)
- MBTPS2 (membrane bound transcription factor peptidase, site 2): Olmsted syndrome, X-linked (OMIM:300918)
- NFKB2 (nuclear factor kappa B subunit 2): Deficiency in anterior pituitary function-variable immunodeficiency syndrome (ORPHA:293978, occasional); immunodeficiency, common variable, 10 (OMIM:615577, 2/4)
- RECQL4 (RecQ like helicase 4): Rothmund-Thomson syndrome type 2 (ORPHA:221016, occasional)
- RIPK4 (receptor interacting serine/threonine kinase 4): Bartsocas-Papas syndrome 1 (OMIM:263650, 1/1); Bartsocas-Papas syndrome (ORPHA:1234, very frequent)
- SPINK5 (serine peptidase inhibitor Kazal type 5): Netherton syndrome (ORPHA:634, very rare)
- UQCRFS1 (ubiquinol-cytochrome c reductase, Rieske iron-sulfur polypeptide 1): mitochondrial complex III deficiency, nuclear type 10 (OMIM:618775, 2/2)
- ZMPSTE24 (zinc metallopeptidase STE24): Hutchinson-Gilford progeria syndrome (ORPHA:740, frequent)

Further genes annotated to more specific terms (2):
- FOXN1 (forkhead box N1)
- JUP (junction plakoglobin)
